Organism: Homo sapiens
Source: Human Phenotype Ontology gene annotations

Genes with this phenotype in their diseases (17):
- ATL1 (atlastin GTPase 1): Hereditary sensory and autonomic neuropathy type 1 (ORPHA:36386, very frequent)
- ATL3 (atlastin GTPase 3): Hereditary sensory and autonomic neuropathy type 1 (ORPHA:36386, very frequent)
- ATXN1 (ataxin 1): spinocerebellar ataxia type 1 (OMIM:164400, 9/9)
- CCT5 (chaperonin containing TCP1 subunit 5): hereditary sensory and autonomic neuropathy with spastic paraplegia (OMIM:256840, 4/4)
- COX18 (cytochrome c oxidase assembly factor COX18): Charcot-Marie-tooth disease axonal type 2MM (OMIM:621488, 8/8); mitochondrial complex IV deficiency nuclear type 25 (OMIM:621487, 1/1)
- DHX16 (DEAH-box helicase 16): neuromuscular disease and ocular or auditory anomalies with or without seizures (OMIM:618733)
- FXN (frataxin): Friedreich ataxia 1 (OMIM:229300)
- HSPB8 (heat shock protein family B (small) member 8): Charcot-Marie-Tooth disease axonal type 2L (OMIM:608673, 6/6)
- LMNA (lamin A/C): Charcot-Marie-Tooth disease type 2B1 (ORPHA:98856, very frequent)
- MORC2 (MORC family CW-type zinc finger 2): Charcot-Marie-Tooth disease axonal type 2Z (OMIM:616688, 4/4)
- NDRG1 (N-myc downstream regulated 1): Charcot-Marie-Tooth disease type 4D (ORPHA:99950, very frequent)
- RNF170 (ring finger protein 170): autosomal dominant sensory ataxia 1 (OMIM:608984, 1/2)
- SORD (sorbitol dehydrogenase): neuronopathy, distal hereditary motor, autosomal recessive 8 (OMIM:618912, 26/40)
- SPTLC1 (serine palmitoyltransferase long chain base subunit 1): Hereditary sensory and autonomic neuropathy type 1 (ORPHA:36386, very frequent)
- SPTLC2 (serine palmitoyltransferase long chain base subunit 2): Hereditary sensory and autonomic neuropathy type 1 (ORPHA:36386, very frequent)
- UQCRC1 (ubiquinol-cytochrome c reductase core protein 1): parkinsonism with polyneuropathy (OMIM:619279, 5/5)
- VPS13A (vacuolar protein sorting 13 homolog A): Choreoacanthocytosis (ORPHA:2388, frequent)

Genes in whose patients this phenotype was looked for and not seen (1):
- GTPBP2 (GTP binding protein 2): Jaberi-Elahi syndrome (OMIM:617988, 0/2)

Further genes annotated to more specific terms (9):
- FDXR (ferredoxin reductase)
- GDAP1 (ganglioside induced differentiation associated protein 1)
- HK1 (hexokinase 1)
- LITAF (lipopolysaccharide induced TNF factor)
- MPV17 (mitochondrial inner membrane protein MPV17)
- NEFL (neurofilament light chain)
- RFC1 (replication factor C subunit 1)
- SBF2 (SET binding factor 2)
- TRPV4 (transient receptor potential cation channel subfamily V member 4)

Phenotype: Decreased amplitude of sensory action potentials
A reduction in the amplitude of sensory nerve action potential. This feature is measured by nerve conduction studies.
Identifier: HP:0007078
Parent terms: is a Abnormal peripheral action potential amplitude
Child terms with annotated genes: Decreased distal sensory nerve action potential (10)
